Organism: Mus musculus
Source: miEAA, miRTarBase mature

microRNAs (3):
mmu-miR-199a-3p, mmu-miR-30c-5p, mmu-miR-30a-5p

microRNA set: Smad1
